Organism: Saccharomyces cerevisiae S288C
Source: Gene Ontology annotations
Aspect: molecular function
Evidence codes: IBA biological aspect of ancestor; IEA electronic annotation; IPI physical interaction

Genes annotated directly (1):
- YPD1 (Ypd1p): enables, IPI with SLN1 (has input SLN1) PMID:8808622; IEA; IBA

GO term: protein histidine kinase binding
Binding to a protein histidine kinase.
Identifier: GO:0043424
Synonyms: histidine kinase binding; histidine-protein kinase binding; protein-histidine kinase binding
Parent terms: is a protein kinase binding
